# MEG-01

Organism: Homo sapiens
Source: Harmonizome dataset COSMIC Cell Line Gene Mutation Profiles
Set type: cell line
Association: gene-cell line associations by mutation of gene in cell line
Measurement: gene mutation by data aggregation

Genes (549):
CPXM2, REST, KLHL15, ARSK, PRRC1, NTSR1, EIF2AK4, PDE11A, CEP112, KLHDC7A, COPA, CEP126, DYSF, DENND2B, TEKT4, FPGT, SUPT7L, VCX3A, GBP2, PKHD1L1, OR7D2, LDLRAD3, PLIN1, BTBD7, BMP2K,
LRRTM4, CCDC78, PER3, CYP39A1, CENPE, TP53, SLC7A6, TBC1D3, ZNF142, PLEKHA6, CCL21, MEGF11, NBPF9, LGSN, ZNF354B, ATG2B, ARID1A, FKTN, ZACN, CCS, OTOF, ZNF16, SACK1D, EIF4A2, HIPK2,
FDXACB1, ARHGAP30, CCL4L1, RPL12, KIAA1671, NT5C2, SLCO1B3, CHRNA5, COMP, SACK1B, TMEM94, ANLN, SHANK3, DSC2, UBR2, TMEM132C, PLXDC2, DDX46, ABCA13, NSUN5, DDX6, ACSF2, NOX5, SLC16A3, TOR3A,
FGFR1, CHST1, PLA2G4E, ZNF765, LAMA2, SIGLEC7, GLS, SCGN, ZNF518A, FYRD1, FOXD4, FTH1P19, MCOLN1, WDR7, FCGBP, USP37, IL20RA, ADAM18, ZBTB34, RBBP7, ZNF225, KIFBP, EIF3A, SLFNL1, AHNAK2,
FASTKD1, PRX, MIB2, KRT83, OR5D13, HS6ST1, QSOX1, SOX5, OSBPL6, SPTAN1, ZNF521, LARP1, TADA2A, FLNB, OXT, XYLB, LGMN, NUCB1, ADGRF2P, PEX1, ABCA12, BRD2, AQP7, ANKRD36, WDR27,
EPPK1, ENPEP, SYNE1, HDGFL1, CARS2, UGT2A1, KRTAP4-6, MYOM2, BRPF1, TSPAN4, KIF2A, FSD2, GUCY2C, EMILIN2, PFKFB3, CCDC97, CPNE5, EIF2B4, FCMR, CCPG1, MROH7, PLXNA3, RPTOR, STING1, MTERF1,
SLC39A4, NEURL4, FER1L5, SERPINB13, LDB3, CCDC141, PKD1, OR5D18, VEGFC, ITGB4, KLHL32, ACOT9, PPP2R1B, ZNF682, DIS3L, HIF1A, P3H1, ZNF71, PRAM1, PCSK9, ADARB1, L3MBTL4, CERS3, LCN2, BEST1,
OR10H4, NCDN, PARP15, CYP7A1, TXNRD3, PPP4R3A, DNAJC1, CNNM2, CEP135, NLRP9, GLYATL2, HLA-C, NCOA4, TRAF3, CWC27, SPTBN5, TRHR, SLCO1A2, BMI1, CD84, FOXJ3, PRDX3, USP28, RALGAPB, WASH3P,
PCM1, KRT34, HUWE1, XIRP2, ZSCAN10, CEP131, FILIP1, TENM4, A2ML1, PPFIA2, ZSCAN5B, PYGM, ASPH, ACVR1C, OR4D9, IGDCC3, PGLYRP3, NPIPB15, PIGL, GCN1, RTTN, SIPA1L3, HMGCS1, ABCB5, GNE,
AMPD1, MIIP, CADM3, VPS13B, SRGN, DCHS2, TUBA3E, COL4A1, LTBP3, PCDH11Y, DAB1, NEFH, FMN1, DHX34, FOSB, SHQ1, CSMD3, ZNF451, PPP1R3A, RAD51AP2, NAT2, SAFB2, LOXL3, DMRTC2, MSLNL,
UBR5, PAM, TNIK, KCNMB3, ITGAD, RPL4, RBM12, HECTD3, COL15A1, ISYNA1, CYTH2, POTEI, SHC1, RELN, ARHGEF4, RIF1, RSPO3, ABCA8, HPS1, ATG9B, TAS1R2, PDE10A, CR1, PBX1, CC2D1A,
TMEM52, NUP98, ADAMTS19, SYNJ1, SPG11, DNMBP, ASXL1, PLB1, SRP9P1, DLG5, NKX6-2, CTDP1, SLCO4A1, RIOK1, AFDN, PIK3C2G, SLC14A2, SLC66A3, FAT3, DSCAM, CYP2A7P1, FRG1, SCGB2A1, MYH6, MYO15A,
ZNF518B, CCDC18, EHD4, PER2, ZNF527, KIAA0408, ZNF560, MEGF8, ZNF143, ATG2A, TTN, PLXNC1, DKK3, TROAP, PLIN2, LY75, INHA, ROR1, ZNF827, INS-IGF2, MUC16, BRD7, ITPR3, UBN1, RAPGEF4,
LRRC8E, ADD1, CERS1, MAP3K11, ZC3H3, DENND2C, PHKA2, SLCO2B1, ZNF845, SLC67A1, MEGF10, OR2F2, PLAAT1, SPATA20, FNTB, ECPAS, MUC4, VPS13C, ALG9, PLEKHG4B, TSNAXIP1, AHNAK, GSK3B, GFRAL, KIDINS220,
BCAT2, SCAMP3, MSH6, TACC3, TMEM92, CCT4, CA10, ARHGAP17, LYNX1, MACF1, ANGPTL5, IL10RB, CCNB3, FLG, LMBR1, DCAF17, MMP7, CYP2A13, RPUSD4, HMBS, SS18, RNF31, RTEL1, MYO5C, PRRC2C,
UBE3C, OR2A12, LRRC55, NSD3, FLCN, TXK, PCDHGA1, ADGRV1, CCDC144NL, SLC1A6, SYT7, SIRT2, ZDBF2, PLEKHG3, RASSF9, CRYBB3, MYH1, MKI67, CTDSPL2, UPP2, TRPM2, FLAD1, CALR3, KHSRP, SCD5,
MAP3K4, SLC9C2, PCDH12, TRIM38, POTEA, NCSTN, PRSS55, DSC1, LRRTM1, SLC30A6, NPC1, CYP4A11, LRRN4, PKLR, OBSCN, DYNC2H1, ASPHD2, HLA-DRA, PPP6R2, PRRC2B, GPR158, GANAB, XKR7, OR4M2, SLITRK2,
VPS8, ANKRD26, HIPK4, PNN, SLC8A3, IL17RE, EDEM2, SMTNL1, ASIC3, PSG3, ARHGEF33, MUC6, RAD50, DNAH1, PCDHB6, OFD1, HELZ2, TMEM107, LIPE, TRDN, CST8, GSDME, IP6K3, ATXN2L, COL7A1,
UGT1A4, TFRC, DNAH17, FGD4, SLC6A8, TRIP12, GALNT8, ZNF646, TMEM54, SYNJ2, TTLL2, FHDC1, SRRM2, MLLT3, CDCP2, LRP1B, CKAP2L, PSG9, SEC13, ZNF512, PCDH11X, ACOX2, MRRF, NXNL2, ADAM30,
SPATA31A6, MYH7B, RTCA, ZC2HC1B, SMG5, MCM3, SMC1A, CDKL5, CYP11B1, CLASP2, NCKAP5L, PPARG, SRCAP, TENM1, ZMYM1, PTPRN2, DHX57, ZDHHC24, HIVEP1, ZNF391, JPH4, KMT2C, CYP21A2, EML5, THSD7A,
SMARCA5, FSTL4, GABBR2, SPDYC, HELLS, TTLL8, DPP6, FZD8, NHLRC3, ZNF668, TAF9, ZC2HC1C, KCNH7, POLQ, RIPOR3, TBL1X, SAMD9L, VPS41, TTC8, ZNF618, HTRA1, LRP5, NUP210L, DNAH14, CFAP65,
DDX12P, FARP2, HCLS1, BMAL2, USP16, PITRM1, ADAMTSL3, BEND3, ARHGAP25, TUBB8, MMP21, RREB1, PAF1, MAOB, TCEAL3, FADS1, SLC45A3, SENP5, IDO2, FPR1, ULK4, H6PD, RNF115, GPR65
